forelimb skeleton
Mus musculus, Alliance of Genome Resources curated wild-type expression

Identifier: EMAPA:32623
Parent terms: part of forelimb; part of limb skeleton
Child terms with annotated genes: hand skeleton (99); forearm bone (198); forelimb long bone (527); upper arm bone (441)
Aspect: anatomical structure
Further genes annotated only to more specific terms: 503

Genes expressed here (55):
- Acvr1 (activin A receptor, type 1): (TS24, RNA in situ) PMID:15963767
- Acvr2a (activin receptor IIA): (TS24, RNA in situ) PMID:15963767
- Acvrl1 (activin A receptor, type II-like 1): (TS24, RNA in situ) PMID:15963767
- Bglap (bone gamma carboxyglutamate protein): (TS26, RNA in situ) PMID:10495271; (TS24, RNA in situ) PMID:15963767
- Bglap2 (bone gamma-carboxyglutamate protein 2): (TS26, RNA in situ) PMID:10495271; (TS24, RNA in situ) PMID:15963767
- Bmp2 (bone morphogenetic protein 2): (TS24, RNA in situ) PMID:15963767
- Bmp3 (bone morphogenetic protein 3): (TS24, RNA in situ) PMID:15963767
- Bmp4 (bone morphogenetic protein 4): (TS24, RNA in situ) PMID:15963767
- Bmp6 (bone morphogenetic protein 6): (TS24, RNA in situ) PMID:15963767; (TS26, immunohistochemistry) PMID:8089189; 1 more
- Bmp7 (bone morphogenetic protein 7): (TS24, RNA in situ) PMID:15963767
- Bmpr1a (bone morphogenetic protein receptor, type 1A): (TS24, RNA in situ) PMID:15963767
- Bmpr1b (bone morphogenetic protein receptor, type 1B): (TS24, RNA in situ) PMID:15963767
- Bmpr2 (bone morphogenetic protein receptor type 2): (TS24, RNA in situ) PMID:15963767
- Ccn4 (cellular communication network factor 4): (TS23, RNA in situ) PMID:19185060
- Col10a1 (collagen, type X, alpha 1): (TS26, RNA in situ) PMID:10495271
- Col1a1 (collagen, type I, alpha 1): (TS24, RNA in situ) PMID:15963767; (TS23, RNA in situ) PMID:19185060
- Col2a1 (collagen, type II, alpha 1): (TS24, RNA in situ) PMID:1297453
- Col5a2 (collagen, type V, alpha 2): (TS24, RNA in situ) PMID:1297453
- Dkk1 (dickkopf WNT signaling pathway inhibitor 1): (TS23, RNA in situ) PMID:19185060
- Egr1 (early growth response 1): (TS25, RNA in situ) PMID:2351070
- Fgf18 (fibroblast growth factor 18): (TS24, RNA in situ) PMID:15963767
- Fgf8 (fibroblast growth factor 8): (TS24, RNA in situ) PMID:15963767
- Fgfr1 (fibroblast growth factor receptor 1): (TS24, RNA in situ) PMID:17707622; (TS24, RNA in situ) PMID:15963767; 1 more
- Fgfr2 (fibroblast growth factor receptor 2): (TS24, RNA in situ) PMID:15963767
- Fgfr3 (fibroblast growth factor receptor 3): (TS24, RNA in situ) PMID:15963767
- Fgfr4 (fibroblast growth factor receptor 4): (TS24, RNA in situ) PMID:15963767
- Frzb (frizzled-related protein): (TS23, RNA in situ) PMID:19185060
- Fst (follistatin): (TS24, RNA in situ) PMID:15963767
- Ihh (Indian hedgehog): (TS26, RNA in situ) PMID:10495271; (TS24, RNA in situ) PMID:15963767
- Matn1 (matrilin 1, cartilage matrix protein): (TS26, immunohistochemistry) PMID:11102754; (TS23, immunohistochemistry) PMID:11102754; 1 more
- Matn2 (matrilin 2): (TS26, immunohistochemistry) PMID:11102754; (TS24, immunohistochemistry) PMID:11102754; 1 more
- Matn3 (matrilin 3): (TS24, immunohistochemistry) PMID:11102754; (TS26, immunohistochemistry) PMID:11102754; 1 more
- Mmp13 (matrix metallopeptidase 13): (TS26, RNA in situ) PMID:10495271; (TS24, RNA in situ) PMID:15963767
- Mmp9 (matrix metallopeptidase 9): (TS24, RNA in situ) PMID:8132709
- Nog (noggin): (TS24, RNA in situ) PMID:15963767
- Postn (periostin, osteoblast specific factor): (TS24, immunohistochemistry) PMID:18040074
- Pth1r (parathyroid hormone 1 receptor): (TS24, RNA in situ) PMID:15963767
- Ror2 (receptor tyrosine kinase-like orphan receptor 2): (TS24, RNA in situ) PMID:15963767
- Runx2 (runt related transcription factor 2): (TS26, RNA in situ) PMID:10495271
- Sema6a (sema domain, transmembrane domain (TM), and cytoplasmic domain, (semaphorin) 6A): (TS24, RNA in situ) PMID:9204478
- Sfrp4 (secreted frizzled-related protein 4): (TS23, RNA in situ) PMID:19185060
- Sh3pxd2b (SH3 and PX domains 2B): (TS24, RNA in situ) PMID:20137777
- Smad1 (SMAD family member 1): (TS24, RNA in situ) PMID:15963767
- Smad3 (SMAD family member 3): (TS24, RNA in situ) PMID:15963767
- Smad5 (SMAD family member 5): (TS24, RNA in situ) PMID:15963767
- Spp1 (secreted phosphoprotein 1): (TS24, RNA in situ) PMID:15963767; (TS23, RNA in situ) PMID:3339096
- Sulf1 (sulfatase 1): (TS24, RNA in situ) PMID:18213582
- Sulf2 (sulfatase 2): (TS24, RNA in situ) PMID:18213582
- Tgfb1 (transforming growth factor, beta 1): (TS24, RNA in situ) PMID:15963767
- Tgfb2 (transforming growth factor, beta 2): (TS24, RNA in situ) PMID:15963767
- Tgfb3 (transforming growth factor, beta 3): (TS24, RNA in situ) PMID:15963767
- Tgfbr1 (transforming growth factor, beta receptor I): (TS24, RNA in situ) PMID:15963767
- Tnn (tenascin N): (TS24, RNA in situ) PMID:17395156
- Vegfa (vascular endothelial growth factor A): (TS26, RNA in situ) PMID:10495271
- Wnt16 (WNT family member 16): (TS23, RNA in situ) PMID:19185060
